# cdcp1

Organism: Homo sapiens
Source: Harmonizome dataset GeneRIF Biological Term Annotations
Set type: biological term
Association: gene-biological term associations from literature-supported statements describing functions of genes
Measurement: association by literature curation

CUB domain containing protein 1. This gene encodes a transmembrane protein which contains three extracellular CUB domains and acts as a substrate for Src family kinases. The protein plays a role in the tyrosine phosphorylation-dependent regulation of cellular events that are involved in tumor invasion and metastasis. Alternative splicing results in multiple transcript variants of this gene. [provided by RefSeq, May 2013] (NCBI Entrez Gene Database, 64866)

Genes (12):
ADAM9, AKT1, CDCP1, EGFR, EPAS1, ITGB1, MMP14, MPL, PRKCD, PTK2, SRC, VHL
